Organism: Drosophila melanogaster
Source: Gene Ontology annotations
Aspect: molecular function
Evidence codes: IBA biological aspect of ancestor; IDA direct assay; IEA electronic annotation; ISS sequence or structural similarity; NAS non-traceable author statement

Genes annotated directly (5):
- sPLA2 (secretory Phospholipase A2): enables, IDA PMID:12932833; IEA; IBA
- GXIVsPLA2 (GXIVsPLA2): enables, NAS PMID:26413411; IEA
- CG42237 (uncharacterized protein): enables, IEA; IBA
- iPLA2-VIA (calcium-independent phospholipase A2 VIA): enables, IEA; ISS; IBA
- CG30503 (uncharacterized protein): enables, IEA; IBA

Genes annotated directly: enables, IEA; ISS (5):
CG11029, CG14507, CG3009, CG7365, GIIIspla2

GO term: A2-type glycerophospholipase activity
A glycerophospholipase activity that cleaves the fatty acid attached to the sn-2 position of the glycerol group of a glycerophospholipid. Substrates include phosphatidylcholine, phosphatidylethanolamine, choline plasmalogen and phosphatides.
Identifier: GO:0004623
Synonyms: phospholipase A2 activity
Parent terms: is a glycerophospholipase activity; is a carboxylic ester hydrolase activity
